Organism: Homo sapiens
Source: Rat Genome Database disease ontology annotations
Evidence codes: IAGP association of genotype and phenotype

Genes annotated directly (1):
- KAT6A (lysine acetyltransferase 6A): IAGP from ClinVar PMID:30578106

Disease: Vein of Galen Aneurysm
Identifier: DOID:9003879
Synonyms: Ectasia or varix of the vein of Galen; Galenic arteriovenous malformation; Galen vein aneurysm; Vein of Galen aneurysm malformation; VGAM
Parent terms: is a Vein of Galen Malformations
